Organism: Caenorhabditis elegans
Source: WormEnrichr library GO Biological Process AutoRIF
Set type: genes linked to the term through PubMed papers that mention both

Genes (105):
- aak-2 (5'-AMP-activated protein kinase catalytic subunit alpha-2)
- acr-16 (Acetylcholine receptor subunit alpha-type acr-16)
- acs-4 (long-chain-fatty-acid--CoA ligase)
- atg-16.2 (Autophagic-related protein 16.2)
- atz-1 (Protein atz-1)
- cacn-1 (Splicing factor Cactin)
- cash-1 (Striatin N-terminal domain-containing protein)
- cdc-25.3 (M-phase inducer phosphatase cdc-25.3)
- cdc-25.4 (M-phase inducer phosphatase)
- cdk-1 (Cyclin-dependent kinase 1)
- cdk-4 (Cyclin-dependent kinase 4 homolog)
- ced-3 (Cell death protein 3 subunit p17)
- cep-1 (Transcription factor cep-1)
- cgh-1 (ATP-dependent RNA helicase cgh-1)
- clec-60 (VWFA domain-containing protein)
- cnnm-5 (Metal transporter cnnm-5)
- col-121 (Nematode cuticle collagen N-terminal domain-containing protein)
- cps-6 (Endonuclease G, mitochondrial)
- cye-1 (G1/S-specific cyclin-E)
- cyp-35A3 (CYtochrome P450 family)
- daf-12 (Nuclear hormone receptor HR3;Nuclear hormone receptor family member daf-12)
- daf-16 (Forkhead box protein O)
- daf-18 (Phosphatidylinositol 3,4,5-trisphosphate 3-phosphatase and dual-specificity protein phosphatase daf-18)
- daf-2 (Insulin-like receptor subunit beta;Protein kinase domain-containing protein;receptor protein-tyrosine kinase)
- daf-7 (Dauer larva development regulatory growth factor daf-7)
- dod-24 (CUB-like domain-containing protein)
- dpff-1 (Zinc finger protein dpff-1)
- dpy-17 (Cuticle collagen dpy-17)
- dpy-31 (Zinc metalloproteinase dpy-31)
- drh-3 (Helicase ATP-binding domain-containing protein)
- eat-2 (Neuronal acetylcholine receptor subunit eat-2)
- egl-1 (Programmed cell death activator egl-1)
- egl-43 (Zinc finger protein egl-43)
- ego-1 (RNA-directed RNA polymerase)
- ekl-1 (Tudor domain-containing protein)
- elt-7 (Transcription factor elt-7)
- F15E6.3 (Glycine-rich cell wall structural protein)
- farl-11 (DUF3402 domain-containing protein;Far11/STRP C-terminal domain-containing protein)
- fbf-2 (Fem-3 mRNA-binding factor 2)
- fbl-1 (Fibulin-1)
- gck-1 (Germinal center kinase 1;non-specific serine/threonine protein kinase)
- gld-1 (Female germline-specific tumor suppressor gld-1)
- gld-2 (Poly(A) RNA polymerase gld-2;polynucleotide adenylyltransferase)
- glh-1 (ATP-dependent RNA helicase glh-1)
- glp-4 (Valine--tRNA ligase)
- gly-12 (Alpha-1,3-mannosyl-glycoprotein 2-beta-N-acetylglucosaminyltransferase)
- gly-13 (Putative alpha-1,3-mannosyl-glycoprotein 2-beta-N-acetylglucosaminyltransferase)
- gly-14 (Alpha-1,3-mannosyl-glycoprotein 2-beta-N-acetylglucosaminyltransferase)
- gpdh-2 (Glycerol-3-phosphate dehydrogenase;putative glycerol-3-phosphate dehydrogenase 2)
- hrde-1 (Argonaute protein hrde-1)
- hsf-1 (Heat shock transcription factor hsf-1)
- hus-1 (Checkpoint protein)
- klp-15 (Kinesin motor domain-containing protein)
- klp-16 (Kinesin motor domain-containing protein)
- klp-18 (Kinesin motor domain-containing protein)
- lag-2 (Protein lag-2)
- let-2 (Collagen alpha-2(IV) chain)
- let-23 (Receptor tyrosine-protein kinase let-23;receptor protein-tyrosine kinase)
- let-607 (CREB-H transcription factor homolog let-607)
- let-653 (Protein let-653)
- lig-4 (DNA ligase IV)
- lin-12 (lin-12/Notch intracellular domain)
- lin-3 (EGF-like domain-containing protein;Protein lin-3)
- lin-39 (Homeobox protein lin-39)
- lin-40 (DIOX_N domain-containing protein;ELM2 domain-containing protein)
- lin-41 (Protein lin-41)
- mab-3 (Protein male abnormal 3)
- mai-1 (ATPase inhibitor mai-1, mitochondrial)
- mai-2 (ATPase inhibitor mai-2, mitochondrial)
- meg-1 (Protein meg-1)
- mig-17 (Metalloprotease mig-17)
- mig-18 (Abnormal cell migration protein 18)
- mpk-1 (Mitogen-activated protein kinase mpk-1)
- mrpl-36 (Ribosomal protein)
- mys-1 (Histone acetyltransferase Tip60 homolog)
- nhr-25 (Nuclear hormone receptor family member nhr-25)
- nhr-67 (Nuclear hormone receptor family member nhr-67)
- nmy-1 (Myosin-11)
- nmy-2 (Myosin-11)
- oma-1 (CCCH-type zinc finger protein oma-1)
- oma-2 (CCCH-type zinc finger protein oma-2)
- pash-1 (DRBM domain-containing protein)
- pcn-1 (Proliferating cell nuclear antigen)
- pgl-1 (Guanyl-specific ribonuclease pgl-1)
- pgl-3 (Guanyl-specific ribonuclease pgl-3)
- pha-4 (Defective pharyngeal development protein 4)
- pqm-1 (Zinc finger transcription factor pqm-1)
- puf-8 (PUM-HD domain-containing protein)
- rho-1 (Ras-like GTP-binding protein rhoA)
- rol-6 (Cuticle collagen rol-6)
- sbt-1 (Neuroendocrine protein 7B2)
- sepa-1 (Protein sepa-1)
- set-17 (Histone-lysine N-methyltransferase set-17)
- sir-2.1 (NAD-dependent protein deacetylase sir-2.1)
- skn-1 (BZIP domain-containing protein;Protein skinhead-1)
- spd-1 (Protein regulator of cytokinesis 1)
- spn-4 (RRM domain-containing protein)
- sqt-3 (Collagen triple helix repeat protein;Cuticle collagen 1)
- swsn-4 (SWI/SNF chromatin remodeling complex core catalytic subunit swsn-4)
- sygl-1 (Ecdysone-induced protein 74EF)
- tiar-1 (Cytotoxic granule-associated RNA binding protein tiar-1;RRM domain-containing protein)
- vit-6 (Vitellogenin-6)
- wago-4 (Argonaute protein wago-4)
- wee-1.3 (Membrane-associated tyrosine- and threonine-specific cdc2-inhibitory kinase wee-1.3)
- xnd-1 (X chromosome NonDisjunction factor)

Gene set: reproductive system development (GO:0061458)
